NFATC2 (Homo sapiens): relations recorded in MSigDB transcription factor motif sets

NFATC2 has its expression controlled by ETS2; HAND1; NF1; STAT5A.